Cell type: T regulatory, bonemarrow pelvis
Species: Homo sapiens
Database: Human Reference Atlas ASCT+B tables
Located in: Bone marrow
Organ: bonemarrow pelvis

Gene markers (11):
AQP3, CCR6, FOXP3, IL7R, LTB, TIGIT, TNFRSF25, TNFRSF4, TRAC, TRAT1, TRBC1
